Pathway: Presynaptic phase of homologous DNA pairing and strand exchange
Species: Rattus norvegicus
Database: Reactome, Enrichment Map gene sets
Identifier: 10186565
Note: members projected from human orthologs

Genes (22):
Atm, Bard1, Blm, Brca1, Brca2, Brip1, Chek1, Dna2, Exo1, Kat5, Mre11, Nbn, Rad50, Rad51, Rad51b, Rad51c, Rbbp8, Rmi1, Rmi2, Top3a, Wrn, Xrcc2
